Mucopolysaccharidosis type 4A
Homo sapiens, Orphanet rare diseases and associated genes

Identifier: ORPHA:309297
Parent terms: is a Mucopolysaccharidosis type 4

Associated genes (1):
- GALNS (galactosamine (N-acetyl)-6-sulfatase): disease-causing germline mutation(s), PMID:23844448
